Organism: Homo sapiens
Source: miEAA, NPInter mature

microRNAs (19):
hsa-miR-335-3p hsa-miR-22-3p hsa-miR-606 hsa-miR-3137 hsa-miR-127-3p hsa-miR-362-3p hsa-miR-4282 hsa-miR-101-3p hsa-miR-586 hsa-miR-16-1-3p hsa-miR-329-3p hsa-miR-126-5p hsa-miR-548o-3p hsa-miR-2116-3p hsa-miR-655-3p hsa-miR-551b-3p hsa-miR-205-3p hsa-miR-513a-3p hsa-miR-770-5p

microRNA set: CSGALNACT1
